Gene list: traf4
Species: Homo sapiens
Database: Harmonizome dataset GeneRIF Biological Term Annotations
Description: TNF receptor-associated factor 4. This gene encodes a member of the TNF receptor associated factor (TRAF) family. TRAF proteins are associated with, and mediate signal transduction from members of the TNF receptor superfamily. The encoded protein has been shown to interact with neurotrophin receptor, p75 (NTR/NTSR1), and negatively regulate NTR induced cell death and NF-kappa B activation. This protein has been found to bind to p47phox, a cytosolic regulatory factor included in a multi-protein complex known as NAD(P)H oxidase. This protein thus, is thought to be involved in the oxidative activation of MAPK8/JNK. Alternatively spliced transcript variants have been observed but the full-length nature of only one has been determined. [provided by RefSeq, Jul 2008] (NCBI Entrez Gene Database, 9618)
Set type: biological term
Association: gene-biological term associations from literature-supported statements describing functions of genes
Measurement: association by literature curation

Genes (13):
- AKT1 (AKT serine/threonine kinase 1)
- CD36 (CD36 molecule (CD36 blood group))
- CHUK (component of inhibitor of nuclear factor kappa B kinase complex)
- GP1BB (glycoprotein Ib platelet subunit beta)
- MAP3K4 (mitogen-activated protein kinase kinase kinase 4)
- MAPK9 (mitogen-activated protein kinase 9)
- NOD2 (nucleotide binding oligomerization domain containing 2)
- RPS6KB1 (ribosomal protein S6 kinase B1)
- SMURF1 (SMAD specific E3 ubiquitin protein ligase 1)
- TP63 (tumor protein p63)
- TRAF2 (TNF receptor associated factor 2)
- TRAF4 (TNF receptor associated factor 4)
- TRAF6 (TNF receptor associated factor 6)
